RNF152
Homo sapiens, miEAA, NPInter mature

microRNAs (18):
hsa-miR-10a-3p, hsa-miR-1237-3p, hsa-miR-1249-3p, hsa-miR-18a-3p, hsa-miR-203a-3p, hsa-miR-29a-3p, hsa-miR-29b-2-5p, hsa-miR-29c-3p, hsa-miR-3065-3p, hsa-miR-4458, hsa-miR-4500, hsa-miR-484, hsa-miR-522-3p, hsa-miR-579-3p, hsa-miR-599, hsa-miR-652-3p, hsa-miR-9-3p, hsa-miR-98-5p
